Organism: Drosophila melanogaster
Source: Alliance of Genome Resources curated wild-type expression

Genes expressed here (69):
- ara (araucan): (embryonic stage 13, RNA in situ); (embryonic stage 15, RNA in situ); 2 more
- shg (shotgun): (embryonic stage 14, RNA in situ); (embryonic stage 16, RNA in situ); 2 more
- Egfrap (EGFR adaptor protein): (embryonic stage 15, RNA in situ); (embryonic stage 14, RNA in situ); 2 more
- CG3191 (uncharacterized protein): (embryonic stage 13, RNA in situ); (embryonic stage 15, RNA in situ); 2 more
- pros (prospero): (embryonic stage 15, RNA in situ); (embryonic stage 14, RNA in situ); 2 more
- kat-60L1 (katanin p60-like 1): (embryonic stage 13, RNA in situ); (embryonic stage 16, RNA in situ); 2 more
- CG30271 (uncharacterized protein): (embryonic stage 16, RNA in situ); (embryonic stage 15, RNA in situ); 2 more
- qtc (quick-to-court): (embryonic stage 15, RNA in situ); (embryonic stage 14, RNA in situ); 2 more
- alpha-Spec (alpha Spectrin): (embryonic stage 14, RNA in situ); (embryonic stage 16, RNA in situ); 2 more
- Fatp2 (Fatty acid transport protein 2): (embryonic stage 14, RNA in situ); (embryonic stage 15, RNA in situ); 2 more
- knrl (knirps-like): (embryonic stage 15, RNA in situ); (embryonic stage 13, RNA in situ); 2 more
- Fum1 (Fumarase 1): (embryonic stage 15, RNA in situ); (embryonic stage 14, RNA in situ); 2 more
- fuss (fussel): (embryonic stage 16, RNA in situ); (embryonic stage 14, RNA in situ); 2 more
- Klc (Kinesin light chain): (embryonic stage 15, RNA in situ); (embryonic stage 14, RNA in situ); 2 more
- Rab2 (Rab2): (embryonic stage 14, RNA in situ); (embryonic stage 16, RNA in situ); 2 more
- Mid1 (Mid1): (embryonic stage 16, RNA in situ); (embryonic stage 15, RNA in situ); 2 more
- CG14968 (uncharacterized protein): (embryonic stage 13, RNA in situ); (embryonic stage 16, RNA in situ); 2 more
- Obp56h (Odorant-binding protein 56h): (embryonic stage 16, RNA in situ); (embryonic stage 14, RNA in situ); 2 more
- nolo (no long nerve cord): (embryonic stage 15, RNA in situ); (embryonic stage 13, RNA in situ); 2 more
- Gdi (GDP dissociation inhibitor): (embryonic stage 13, RNA in situ); (embryonic stage 14, RNA in situ); 2 more
- slp2 (sloppy paired 2): (embryonic stage 13, RNA in situ); (embryonic stage 16, RNA in situ); 2 more
- CG11275 (uncharacterized protein): (embryonic stage 13, RNA in situ); (embryonic stage 14, RNA in situ); 2 more
- rn (rotund): (embryonic stage 15, RNA in situ); (embryonic stage 16, RNA in situ); 2 more
- DCX-EMAP (Doublecortin-domain-containing echinoderm-microtubule-associated protein): (embryonic stage 14, RNA in situ); (embryonic stage 15, RNA in situ); 2 more
- Ir25a (Ionotropic receptor 25a): (embryonic stage 15, RNA in situ); (embryonic stage 16, RNA in situ); 2 more
- CG14866 (uncharacterized protein): (embryonic stage 15, RNA in situ); (embryonic stage 14, RNA in situ); 2 more
- Tmhs (Tetraspan membrane protein in hair cell stereocilia): (embryonic stage 13, RNA in situ); (embryonic stage 16, RNA in situ); 2 more
- CG31036 (uncharacterized protein): (embryonic stage 14, RNA in situ); (embryonic stage 13, RNA in situ); 2 more
- CG12869 (uncharacterized protein): (embryonic stage 14, RNA in situ); (embryonic stage 13, RNA in situ); 2 more
- CG14868 (uncharacterized protein): (embryonic stage 15, RNA in situ); (embryonic stage 16, RNA in situ); 2 more
- sv (shaven): (embryonic stage 16, RNA in situ); (embryonic stage 15, RNA in situ); 2 more
- cnc (cap-n-collar): (embryonic stage 15, RNA in situ); (embryonic stage 13, RNA in situ); 2 more
- rib (ribbon): (embryonic stage 16, RNA in situ); (embryonic stage 13, RNA in situ); 2 more
- tra2 (transformer 2): (embryonic stage 15, RNA in situ); (embryonic stage 16, RNA in situ); 2 more
- Flo1 (Flotillin 1): (embryonic stage 14, RNA in situ); (embryonic stage 13, RNA in situ); 2 more
- dac (dachshund): (embryonic stage 15, RNA in situ); (embryonic stage 13, RNA in situ); 2 more
- NK7.1 (NK7.1): (embryonic stage 15, RNA in situ); (embryonic stage 14, RNA in situ); 2 more
- Hs3st-A (Heparan sulfate 3-O sulfotransferase-A): (embryonic stage 16, RNA in situ); (embryonic stage 13, RNA in situ); 2 more
- mey (morpheyus): (embryonic stage 13, RNA in situ); (embryonic stage 14, RNA in situ); 2 more
- Optix (optix): (embryonic stage 14, RNA in situ); (embryonic stage 15, RNA in situ); 2 more
- CG7724 (uncharacterized protein): (embryonic stage 16, RNA in situ); (embryonic stage 13, RNA in situ); 2 more
- CG17549 (uncharacterized protein): (embryonic stage 13, RNA in situ); (embryonic stage 16, RNA in situ); 2 more
- CG13318 (uncharacterized protein): (embryonic stage 13, RNA in situ); (embryonic stage 16, RNA in situ); 2 more
- Egfr (Epidermal growth factor receptor): (embryonic stage 16, RNA in situ); (embryonic stage 15, RNA in situ); 2 more
- CG33178 (uncharacterized protein): (embryonic stage 13, RNA in situ); (embryonic stage 16, RNA in situ); 2 more
- CG8180 (uncharacterized protein): (embryonic stage 15, RNA in situ); (embryonic stage 13, RNA in situ); 2 more
- CG14186 (uncharacterized protein): (embryonic stage 13, RNA in situ); (embryonic stage 14, RNA in situ); 2 more
- Tdc1 (Tyrosine decarboxylase 1): (embryonic stage 16, RNA in situ); (embryonic stage 14, RNA in situ); 2 more
- sNPF-R (short neuropeptide F receptor): (embryonic stage 17, RNA in situ) PMID:12887405; (embryonic stage 16, RNA in situ) PMID:12887405
- slp1 (sloppy paired 1): (embryonic stage 16, RNA in situ); (embryonic stage 15, RNA in situ); 2 more
- igl (igloo): (embryonic stage 14, RNA in situ); (embryonic stage 13, RNA in situ); 2 more
- CG32137 (uncharacterized protein): (embryonic stage 13, RNA in situ); (embryonic stage 15, RNA in situ); 2 more
- dnd (dead end): (embryonic stage 13, RNA in situ); (embryonic stage 15, RNA in situ); 2 more
- CG11883 (uncharacterized protein): (embryonic stage 15, RNA in situ); (embryonic stage 13, RNA in situ); 2 more
- Obp28a (Odorant-binding protein 28a): (embryonic stage 15, RNA in situ); (embryonic stage 16, RNA in situ); 2 more
- CG12911 (uncharacterized protein): (embryonic stage 15, RNA in situ); (embryonic stage 13, RNA in situ); 2 more
- Tep3 (Thioester-containing protein 3): (embryonic stage 14, RNA in situ); (embryonic stage 16, RNA in situ); 2 more
- CG13043 (uncharacterized protein): (embryonic stage 16, RNA in situ); (embryonic stage 13, RNA in situ); 2 more
- toe (twin of eyg): (embryonic stage 13, RNA in situ); (embryonic stage 15, RNA in situ); 2 more
- Dgk (Diacyl glycerol kinase): (embryonic stage 16, RNA in situ); (embryonic stage 14, RNA in situ); 2 more
- sob (sister of odd and bowl): (embryonic stage 15, RNA in situ); (embryonic stage 14, RNA in situ); 2 more
- CG11426 (uncharacterized protein): (embryonic stage 13, RNA in situ); (embryonic stage 16, RNA in situ); 2 more
- OdsH (Ods-site homeobox): (embryonic stage 13, RNA in situ); (embryonic stage 15, RNA in situ); 2 more
- veil (veil): (embryonic stage 15, RNA in situ); (embryonic stage 14, RNA in situ); 2 more
- CG13643 (uncharacterized protein): (embryonic stage 14, RNA in situ); (embryonic stage 16, RNA in situ); 2 more
- IFT46 (Intraflagellar transport 46): (embryonic stage 16, RNA in situ); (embryonic stage 13, RNA in situ); 2 more
- sbb (scribbler): (embryonic stage 15, RNA in situ); (embryonic stage 16, RNA in situ); 2 more
- sens (senseless): (embryonic stage 13, RNA in situ); (embryonic stage 14, RNA in situ); 2 more
- CG14626 (uncharacterized protein): (embryonic stage 16, RNA in situ); (embryonic stage 14, RNA in situ); 2 more

Further genes annotated to more specific terms (9):
anox, Desi, ds, Ir11a, Ir76b, lilli, pdm2, Ret, Sap47

Structure: larval labral sensory complex
Identifier: FBbt:00005617
Parent terms: is a sensory cluster; is a anterior ectoderm derivative; part of larval labral segment
Child terms with annotated genes: dorsopharyngeal organ (2); dorsal pharyngeal sense organ (9)
